Organism: Homo sapiens
Source: Enrichr library PFOCR Pathways 2023
Set type: genes read from a pathway figure of a published paper
Resource: https://pfocr.wikipathways.org/

Genes (38):
- AIFM2 (AIF family member 2, ferroptosis suppressor)
- ATM (ATM serine/threonine kinase)
- ATR (ATR checkpoint kinase)
- BAX (BCL2 associated X, apoptosis regulator)
- BID (BH3 interacting domain death agonist)
- BUB1 (BUB1 mitotic checkpoint serine/threonine kinase)
- BUB3 (BUB3 mitotic checkpoint protein)
- CASP3 (caspase 3)
- CDC45 (cell division cycle 45)
- CDH1 (cadherin 1)
- CDK1 (cyclin dependent kinase 1)
- CDK2 (cyclin dependent kinase 2)
- CDK4 (cyclin dependent kinase 4)
- CDK7 (cyclin dependent kinase 7)
- COP1 (COP1 E3 ubiquitin ligase)
- DERA (deoxyribose-phosphate aldolase)
- E2F1 (E2F transcription factor 1)
- E2F4 (E2F transcription factor 4)
- FAS (Fas cell surface death receptor)
- IGFBP3 (insulin like growth factor binding protein 3)
- MCM2 (minichromosome maintenance complex component 2)
- MCM3 (minichromosome maintenance complex component 3)
- MDM2 (MDM2 proto-oncogene)
- MYC (MYC proto-oncogene, bHLH transcription factor)
- ORC2 (origin recognition complex subunit 2)
- ORC3 (origin recognition complex subunit 3)
- PCNA (proliferating cell nuclear antigen)
- PERP (p53 apoptosis effector related to PMP22)
- PIGS (phosphatidylinositol glycan anchor biosynthesis class S)
- PTEN (phosphatase and tensin homolog)
- RAD21 (RAD21 cohesin complex component)
- SIVA1 (SIVA1 apoptosis inducing factor)
- SKP2 (S-phase kinase associated protein 2)
- SMAD2 (SMAD family member 2)
- SMAD3 (SMAD family member 3)
- SMAD4 (SMAD family member 4)
- SMC3 (structural maintenance of chromosomes 3)
- TSC2 (TSC complex subunit 2)

Gene set: PMC7249743 F8
Study: PMC7249743
